Organism: Homo sapiens
Source: Enrichr library PFOCR Pathways 2023
Set type: genes read from a pathway figure of a published paper
Resource: https://pfocr.wikipathways.org/

Genes (14):
- HLA-DQB1 (major histocompatibility complex, class II, DQ beta 1)
- RAD51AP1 (RAD51 associated protein 1)
- H2-AB1
- H2-AA
- MAPK14 (mitogen-activated protein kinase 14)
- INTS13 (integrator complex subunit 13)
- SOX5 (SRY-box transcription factor 5)
- PRIM2 (DNA primase subunit 2)
- TNF (tumor necrosis factor)
- CDKN1B (cyclin dependent kinase inhibitor 1B)
- CDKN1A (cyclin dependent kinase inhibitor 1A)
- KRAS (KRas proto-oncogene, GTPase)
- ITPR2 (inositol 1,4,5-trisphosphate receptor type 2)
- HLA-DQA1 (major histocompatibility complex, class II, DQ alpha 1)

Gene list: PMC6701977 F3
Study: PMC6701977
